Transcription factor: Cdk6 (cyclin dependent kinase 6) (part 2 of 3)
Species: Mus musculus
Database: TFLink, small- and large-scale evidence

Targets, continued:
Gm9978, Gmcl1, Gmds, Gmeb1, Gmeb2, Gmfb, Gmfg, Gmip, Gmnn, Gmppa, Gmppb, Gmpr2, Gmps, Gna11, Gna12, Gna13, Gna15, Gnai2, Gnai3, Gnaq, Gnas, Gnat1, Gnb1, Gnb1l, Gnb2,
Gne, Gng10, Gng12, Gng13, Gng14, Gng2, Gng5, Gng7, Gng8, Gngt2, Gnl1, Gnl2, Gnl3, Gnl3l, Gnpat, Gnpda1, Gnpda2, Gnpnat1, Gnptab, Gnptg, Gns, Golga1, Golga2, Golga3, Golga4,
Golga5, Golga7, Golgb1, Golim4, Golm2, Golph3, Golph3l, Golt1b, Gon4l, Gon7, Gopc, Gorab, Gorasp1, Gorasp2, Gosr1, Gosr2, Got1, Got2, Gpaa1, Gpalpp1, Gpam, Gpank1, Gpat3, Gpat4, Gpatch1,
Gpatch11, Gpatch2, Gpatch2l, Gpatch3, Gpatch4, Gpatch8, Gpbp1, Gpbp1l1, Gpc5, Gpc6, Gpcpd1, Gpd1l, Gpd2, Gphn, Gphr, Gpi1, Gpkow, Gpn1, Gpn2, Gpn3, Gpr107, Gpr108, Gpr132, Gpr137, Gpr137b,
Gpr137c, Gpr142, Gpr146, Gpr155, Gpr157, Gpr160, Gpr171, Gpr174, Gpr18, Gpr180, Gpr19, Gpr3, Gpr35, Gpr45, Gpr55, Gpr65, Gpr84, Gprasp1, Gprasp3, Gprc5a, Gprin3, Gps1, Gps2, Gpsm1, Gpsm2,
Gpsm3, Gpt2, Gpx1, Gpx4, Gramd1a, Gramd1b, Gramd1c, Gramd2b, Gramd4, Grap, Grb2, Grb7, Grcc10, Grhl1, Grhpr, Gria2, Grin1, Grin2c, Grina, Gripap1, Grk4, Grk5, Grk6, Grm6, Grm8,
Grn, Grpel1, Grpel2, Grpr, Grsf1, Grwd1, Gsap, Gsdmd, Gse1, Gsg1l, Gsk3a, Gsk3b, Gskip, Gsn, Gspt1, Gss, Gstcd, Gstk1, Gstm1, Gstm4, Gsto1, Gsto2, Gstp1, Gstt1, Gstt2,
Gtf2a1, Gtf2a2, Gtf2b, Gtf2e1, Gtf2e2, Gtf2f1, Gtf2f2, Gtf2h1, Gtf2h2, Gtf2h3, Gtf2h4, Gtf2h5, Gtf2i, Gtf2ird1, Gtf2ird2, Gtf3a, Gtf3c1, Gtf3c2, Gtf3c3, Gtf3c4, Gtf3c5, Gtf3c6, Gtpbp1, Gtpbp10, Gtpbp2,
Gtpbp3, Gtpbp4, Gtpbp6, Gtpbp8, Gtse1, Gucd1, Guf1, Guk1, Gusb, Gxylt1, Gyg1, Gypc, Gys1, Gzf1, H13, H1f1, H1f2, H1f3, H1f4, H2-D1, H2-DMb2, H2-Eb2, H2-K1, H2-M3, H2-Ob,
H2-Q4, H2-Q7, H2-T10, H2-T22, H2-T23, H2-T24, H2ac10, H2ac11, H2ac12, H2ac13, H2ac15, H2ac18, H2ac20, H2ac22, H2ac23, H2ac25, H2ac4, H2ac6, H2ac7, H2ac8, H2aj, H2ax, H2az1, H2az2, H2bc12,
H2bc14, H2bc18, H2bc21, H2bc22, H2bc27, H2bc3, H2bc4, H2bc7, H2bc9, H3-3a, H3c1, H3c2, H4c1, H6pd, Habp4, Hacd1, Hacd2, Hacd3, Hace1, Hacl1, Hacl2, Hadh, Hadha, Hadhb, Hagh,
Haghl, Hal, Hap1, Hapln2, Harbi1, Hars1, Hars2, Haspin, Hat1, Haus1, Haus2, Haus3, Haus4, Haus5, Haus6, Haus7, Haus8, Hax1, Hbp1, Hbq1a, Hccs, Hcfc1, Hcfc1r1, Hcfc2, Hcls1,
Hcn3, Hcst, Hdac1, Hdac10, Hdac11, Hdac4, Hdac5, Hdac6, Hdac7, Hdac8, Hdac9, Hdc, Hddc2, Hddc3, Hdgf, Hdgfl2, Hdhd2, Hdhd3, Hdhd5, Hdlbp, Heatr1, Heatr3, Heatr5a, Heatr5b, Heatr6,
Heca, Hectd1, Hectd3, Hectd4, Helb, Hells, Helq, Helz, Helz2, Hemk1, Hemk2, Hepacam2, Herc1, Herc2, Herc3, Herc4, Herc6, Herpud1, Herpud2, Hes1, Hes2, Hes5, Hes6, Hexb, Hexd,
Hexim1, Hexim2, Hey2, Hfe, Hfm1, Hgfac, Hgh1, Hgs, Hgsnat, Hhat, Hhex, Hibadh, Hibch, Hic2, Hid1, Hif1a, Hif1an, Higd1a, Higd2a, Hikeshi, Hilpda, Hinfp, Hint1, Hint3, Hip1,
Hip1r, Hipk1, Hipk2, Hipk3, Hipk4, Hira, Hirip3, Hist1h2ap, Hivep1, Hivep2, Hivep3, Hjurp, Hk1, Hk2, Hlcs, Hltf, Hlx, Hmbox1, Hmbs, Hmces, Hmcn2, Hmg20a, Hmg20b, Hmga1, Hmgb1,
Hmgb2, Hmgb3, Hmgcl, Hmgcll1, Hmgcr, Hmgcs1, Hmgn1, Hmgn2, Hmgn3, Hmgn5, Hmgxb3, Hmgxb4, Hmmr, Hmox1, Hmox2, Hmx2, Hnf1b, Hnrnpa0, Hnrnpa1, Hnrnpa2b1, Hnrnpa3, Hnrnpab, Hnrnpc, Hnrnpd, Hnrnpdl,
Hnrnpf, Hnrnph1, Hnrnph2, Hnrnph3, Hnrnpk, Hnrnpl, Hnrnpm, Hnrnpr, Hnrnpu, Hnrnpul1, Hnrnpul2, Hoga1, Homer1, Homer3, Homez, Hook1, Hook2, Hook3, Hopx, Hoxa7, Hoxb5, Hp1bp3, Hpca, Hpcal1, Hpf1,
Hpgds, Hprt1, Hps1, Hps3, Hps4, Hps5, Hps6, Hras, Hrh2, Hrh3, Hrob, Hs1bp3, Hs2st1, Hs3st1, Hs3st2, Hs3st6, Hs6st1, Hsbp1, Hscb, Hsd11b1, Hsd17b10, Hsd17b11, Hsd17b12, Hsd17b14, Hsd17b2,
Hsd17b4, Hsd17b7, Hsd17b8, Hsd3b7, Hsdl1, Hsdl2, Hsf1, Hsf2, Hsp90aa1, Hsp90ab1, Hsp90b1, Hspa13, Hspa14, Hspa1a, Hspa1b, Hspa1l, Hspa2, Hspa4, Hspa4l, Hspa5, Hspa8, Hspa9, Hspb6, Hspbap1, Hspbp1,
Hspd1, Hspe1, Hsph1, Htatip2, Htatsf1, Htr1a, Htra2, Hus1, Huwe1, Hvcn1, Hyal2, Hycc1, Hycc2, Hyi, Hyls1, Hyou1, Hypk, Iah1, Iars1, Iba57, Ibtk, Ica1, Icam1, Icam2, Icam5,
Ice1, Ice2, Icmt, Id2, Id3, Idh1, Idh2, Idh3a, Idh3b, Idh3g, Idi1, Idnk, Ids, Idua, Ier2, Ier3ip1, Ier5, Iffo1, Iffo2, Ifi206, Ifi209, Ifi213, Ifi27, Ifi35, Ifi47,
Ifih1, Ifit1, Ifit1bl1, Ifit1bl2, Ifit2, Ifit3, Ifit3b, Ifitm1, Ifitm2, Ifna4, Ifnar1, Ifnar2, Ifngr1, Ifngr2, Ifnlr1, Ifrd1, Ifrd2, Ift122, Ift140, Ift172, Ift20, Ift22, Ift25, Ift27, Ift38,
Ift46, Ift52, Ift54, Ift56, Ift57, Ift70a1, Ift70a2, Ift70b, Ift74, Ift80, Ift81, Ift88, Iftap, Igbp1, Igf1, Igf2bp3, Igf2r, Igfbp4, Ighd1-1, Ighj3, Ighj4, Ighmbp2, Ighv1-67, Ighv1-69, Ighv14-1,
Ighv14-2, Ighv5-2, Ighv8-4, Igkc, Igkv1-117, Igkv1-35, Igkv1-88, Igkv10-95, Igkv10-96, Igkv12-46, Igkv14-126, Igkv15-103, Igkv2-109, Igkv2-112, Igkv2-137, Igkv3-10, Igkv3-12, Igkv3-5, Igkv3-7, Igkv4-74, Igkv6-13, Igkv6-14, Igkv6-15, Igkv6-17, Igkv6-25,
Igkv6-32, Igkv7-33, Igkv9-120, Igkv9-123, Igkv9-124, Igll1, Igsf11, Igsf8, Igsf9, Igtp, Ik, Ikbip, Ikbkb, Ikbke, Ikbkg, Ikzf3, Ikzf4, Ikzf5, Il10ra, Il10rb, Il15ra, Il16, Il17ra, Il17rd, Il1r2,
Il1rap, Il21r, Il2ra, Il2rg, Il33, Il3ra, Il4i1, Il4ra, Il6, Il6ra, Il6st, Il7r, Ilf2, Ilf3, Ilk, Ilkap, Ilrun, Immp1l, Immp2l, Immt, Imp3, Imp4, Impa1, Impa2, Impact,
Impdh1, Impdh2, Inafm1, Inafm2, Inca1, Incenp, Ing1, Ing2, Ing3, Ing4, Ing5, Inhca, Inip, Inka1, Inka2, Ino80, Ino80b, Ino80c, Ino80d, Ino80e, Inpp1, Inpp4a, Inpp4b, Inpp5a, Inpp5b,
Inpp5d, Inpp5e, Inpp5f, Inpp5k, Inppl1, Insig1, Insig2, Insl6, Insr, Ints1, Ints10, Ints11, Ints12, Ints13, Ints14, Ints2, Ints3, Ints4, Ints5, Ints6, Ints6l, Ints7, Ints8, Ints9, Intu,
Invs, Ip6k1, Ip6k2, Ipcef1, Ipmk, Ipo11, Ipo13, Ipo4, Ipo5, Ipo7, Ipo8, Ipo9, Ipp, Ippk, Iqcb1, Iqcc, Iqce, Iqcg, Iqch, Iqck, Iqgap1, Iqgap2, Iqgap3, Iqsec1, Irag1,
Irag2, Irak1, Irak1bp1, Irak2, Irak3, Irak4, Ireb2, Irf1, Irf2, Irf2bp1, Irf2bp2, Irf2bpl, Irf3, Irf4, Irf5, Irf8, Irf9, Irgm1, Irgm2, Irgq, Irs1, Irs2, Irs3, Isca1, Isca2,
Iscu, Isg15, Isg20, Isg20l2, Isl2, Islr2, Isoc1, Isoc2a, Isoc2b, Ist1, Isy1, Isyna1, Itch, Itfg1, Itga10, Itga2b, Itga4, Itga6, Itga8, Itgal, Itgav, Itgb1, Itgb1bp1, Itgb2, Itgb3,
Itgb3bp, Itih1, Itih5, Itm2b, Itm2c, Itpa, Itpk1, Itpka, Itpkb, Itpkc, Itpr1, Itpr2, Itpr3, Itprid2, Itprip, Itpripl1, Itsn1, Itsn2, Ivd, Ivns1abp, Iws1, Izumo1r, Izumo4, Jade1, Jade2,
Jade3, Jag2, Jagn1, Jak1, Jak2, Jak3, Jakmip1, Jakmip3, Jarid2, Jcad, Jdp2, Jkamp, Jmjd1c, Jmjd4, Jmjd6, Jmjd7, Jmjd8, Jmy, Josd1, Josd2, Jpt1, Jpt2, Jrkl, Jtb, Jun,
Junb, Jup, Kank2, Kank3, Kansl1, Kansl1l, Kansl2, Kansl3, Kantr, Kars1, Kat14, Kat2a, Kat2b, Kat5, Kat6a, Kat6b, Kat7, Kat8, Katna1, Katnal1, Katnal2, Katnb1, Katnbl1, Katnip, Kazald1,
Kbtbd2, Kbtbd3, Kbtbd4, Kbtbd6, Kbtbd7, Kbtbd8, Kcmf1, Kcna3, Kcna7, Kcnab2, Kcnab3, Kcnb1, Kcnc3, Kcnh1, Kcnh3, Kcnh4, Kcnh6, Kcnip2, Kcnk13, Kcnk4, Kcnk5, Kcnk6, Kcnmb3, Kcnq5, Kcns2,
Kcnt2, Kctd10, Kctd11, Kctd12, Kctd13, Kctd15, Kctd18, Kctd2, Kctd20, Kctd21, Kctd3, Kctd5, Kctd6, Kctd7, Kctd9, Kdelr1, Kdelr2, Kdg4, Kdm1a, Kdm1b, Kdm2b, Kdm3a, Kdm3b, Kdm4a, Kdm4b,
Kdm4c, Kdm4d, Kdm5a, Kdm5c, Kdm6a, Kdm7a, Kdm8, Kdsr, Keap1, Khdc4, Khdrbs1, Khk, Khnyn, Khsrp, Kiaa0100, Kiaa0895, Kidins220, Kif11, Kif13b, Kif14, Kif15, Kif16b, Kif17, Kif18a, Kif18b,
Kif1b, Kif1c, Kif20a, Kif20b, Kif21b, Kif22, Kif23, Kif24, Kif2a, Kif2c, Kif3b, Kif5b, Kif5c, Kif7, Kif9, Kifap3, Kifbp, Kifc1, Kifc2, Kifc5b, Kin, Kirrel1, Kirrel2, Kiss1r, Kiz,
Klc1, Klc2, Klc3, Klc4, Klf10, Klf11, Klf13, Klf16, Klf2, Klf4, Klf7, Klf8, Klf9, Klhdc1, Klhdc10, Klhdc2, Klhdc3, Klhdc4, Klhdc8b, Klhl10, Klhl11, Klhl12, Klhl14, Klhl15, Klhl17,
Klhl18, Klhl2, Klhl20, Klhl21, Klhl22, Klhl24, Klhl25, Klhl26, Klhl28, Klhl32, Klhl36, Klhl4, Klhl42, Klhl6, Klhl7, Klhl8, Klhl9, Klk4, Klra1, Klra5, Klrb1c, Klrd1, Klri2, Kmo, Kmt2a,
Kmt2b, Kmt2d, Kmt2e, Kmt5a, Kmt5b, Kmt5c, Knl1, Knop1, Knstrn, Kntc1, Kpna1, Kpna2, Kpna3, Kpna4, Kpna6, Kpnb1, Kptn, Krabd3, Kras, Krcc1, Kremen1, Kri1, Krit1, Krr1, Krtcap2,
Ksr1, Ksr2, Kti12, Ktn1, Kxd1, Kyat1, Kyat3, Kynu, L2hgdh, L3hypdh, L3mbtl2, L3mbtl3, Lactb, Lactb2, Lair1, Lamb2, Lamb3, Lamc1, Lamp1, Lamp2, Lamtor1, Lamtor2, Lamtor3, Lamtor4, Lamtor5,
Lancl1, Lancl2, Lap3, Laptm4a, Laptm5, Large2, Larp1, Larp1b, Larp4, Larp4b, Larp7, Lars1, Lars2, Las1l, Lasp1, Lat, Lat2, Lats1, Lats2, Lax1, Lbh, Lbhd1, Lbr, Lca5, Lca5l,
Lck, Lclat1, Lcmt1, Lcmt2, Lcor, Lcorl, Lcp1, Lcp2, Ldah, Ldb1, Ldha, Ldlr, Ldlrad3, Ldlrad4, Ldlrap1, Lef1, Lekr1, Lemd2, Lemd3, Leng8, Leng9, Leo1, Leprot, Letm1, Letm2,
Letmd1, Lfng, Lgals1, Lgals8, Lgals9, Lgi1, Lgi4, Lgmn, Lgr4, Lgr6, Lhfpl7, Lhpp, Lias, Liat1, Lifr, Lig1, Lig4, Lima1, Limd1, Limd2, Limk1, Limk2, Lims1, Lin28a, Lin37,
Lin52, Lin54, Lin7b, Lin7c, Lin9, Lingo1, Lins1, Lipa, Lipe, Lipt1, Lipt2, Litaf, Lix1, Lix1l, Llgl1, Llgl2, Llph, Lman1, Lman2, Lman2l, Lmbr1, Lmbr1l, Lmbrd1, Lmbrd2, Lmf1,
Lmf2, Lmln, Lmna, Lmnb1, Lmnb2, Lmo2, Lmo4, Lmtk2, Lmtk3, Lnpep, Lnpk, Lnx2, Lonp1, Lonp2, Lonrf1, Loxl3, Lpar1, Lpar5, Lpar6, Lpcat1, Lpcat3, Lpgat1, Lpin1, Lpin2, Lpin3,
Lpp, Lpxn, Lratd2, Lrba, Lrch1, Lrch3, Lrch4, Lrfn4, Lrguk, Lrif1, Lrig1, Lrig2, Lrp10, Lrp11, Lrp12, Lrp6, Lrp8, Lrpap1, Lrpprc, Lrr1, Lrrc1, Lrrc14, Lrrc15, Lrrc20, Lrrc23,
Lrrc24, Lrrc27, Lrrc28, Lrrc32, Lrrc3c, Lrrc40, Lrrc41, Lrrc42, Lrrc45, Lrrc46, Lrrc47, Lrrc49, Lrrc51, Lrrc56, Lrrc57, Lrrc58, Lrrc59, Lrrc61, Lrrc63, Lrrc66, Lrrc71, Lrrc73, Lrrc75a, Lrrc78, Lrrc8a,
Lrrc8b, Lrrc8c, Lrrc8d, Lrrcc1, Lrrfip1, Lrrfip2, Lrriq3, Lrrk1, Lrrk2, Lrrn3, Lrrtm2, Lrsam1, Lrwd1, Lsg1, Lsm1, Lsm10, Lsm11, Lsm12, Lsm14a, Lsm14b, Lsm2, Lsm3, Lsm4, Lsm5, Lsm6,
Lsm7, Lsm8, Lsmem1, Lsp1, Lsr, Lss, Lst1, Lta, Lta4h, Ltbp2, Ltbp4, Ltn1, LTO1, Ltv1, Luc7l, Luc7l2, Luc7l3, Lurap1, Luzp1, Lxn, Ly6e, Ly6g6c, Ly75, Ly9, Ly96,
Lyar, Lyl1, Lypla1, Lypla2, Lyrm1, Lyrm2, Lyrm4, Lyrm7, Lyrm9, Lyset, Lysmd1, Lysmd3, Lysmd4, Lyst, Lyz2, Lyzl4, Lzic, Lztfl1, Lztr1, Lzts1, Lzts3, M1ap, M6pr, Macf1, Macir,
Maco1, Macrod1, Macroh2a1, Mad1l1, Mad2l1, Mad2l1bp, Mad2l2, Madcam1, Madd, Maea, Maf1, Mafa, Maff, Mafg, Mafk, Mageb3, Maged1, Maged2, Mageh1, Magi1, Magi2, Magi3, Magoh, Magohb, Magt1,
Maip1, Mak16, Malsu1, Malt1, Mamdc4, Maml1, Maml3, Mamstr, Man1a, Man1a2, Man1b1, Man1c1, Man2a1, Man2a2, Man2b1, Man2b2, Man2c1, Manba, Manbal, Manea, Manf, Map1a, Map1lc3a, Map1lc3b, Map1s,
Map2k1, Map2k2, Map2k3, Map2k4, Map2k5, Map2k6, Map2k7, Map3k1, Map3k10, Map3k11, Map3k12, Map3k14, Map3k2, Map3k20, Map3k3, Map3k4, Map3k5, Map3k7, Map3k8, Map3k9, Map4, Map4k1, Map4k2, Map4k4, Map4k5,
Map7d1, Map7d2, Map9, Mapda, Mapk1, Mapk11, Mapk14, Mapk1ip1, Mapk1ip1l, Mapk3, Mapk6, Mapk7, Mapk8, Mapk8ip3, Mapk9, Mapkap1, Mapkapk2, Mapkapk3, Mapkapk5, Mapkbp1, Mapre1, Mapre2, Mapre3, Mapt, Marchf2,
Marchf3, Marchf5, Marchf6, Marchf7, Marchf8, Marcks, Marcksl1, Marf1, Mark2, Mark3, Mark4, Mars1, Mars2, Maskbp3, Masp2, Mast1, Mast2, Mast3, Mastl, Mat2a, Mat2b, Matcap1, Matr3, Mau2, Mavs,
Max, Mbd2, Mbd3, Mbd4, Mbd5, Mbd6, Mbip, Mblac1, Mblac2, Mbnl1, Mbnl2, Mbnl3, Mboat7, Mbtd1, Mbtps1, Mbtps2, Mc1r, Mc5r, Mcat, Mccc1, Mccc2, Mcee, Mcfd2, Mcl1, Mcm10,
Mcm2, Mcm3, Mcm3ap, Mcm4, Mcm6, Mcm7, Mcm8, Mcmbp, Mcoln1, Mcoln3, Mcph1, Mcrip1, Mcrip2, Mcrs1, Mctp1, Mctp2, Mcts1, Mcu, Mcur1, Mdc1, Mdfic, Mdh1, Mdh1b, Mdh2, Mdm2,
Mdm4, Mdn1, Mdp1, Me2, Mea1, Meaf6, Meak7, Mecom, Mecp2, Mecr, Med1, Med10, Med12, Med13, Med13l, Med14, Med15, Med16, Med17, Med18, Med19, Med20, Med21, Med22, Med24,
Med25, Med26, Med27, Med28, Med29, Med30, Med31, Med4, Med6, Med7, Med8, Med9, Mef2a, Mef2b, Mef2c, Mef2d, Megf10, Megf8, Megf9, Mei1, Mei4, Meig1, Meiob, Meis3, Melk,
Meltf, Memo1, Men1, Mepce, Mertk, Mesd, Mest, Metap1, Metap1d, Metap2, Metrn, Mettl1, Mettl13, Mettl14, Mettl15, Mettl16, Mettl17, Mettl18, Mettl2, Mettl21a, Mettl21e, Mettl22, Mettl23, Mettl25, Mettl25b,
Mettl26, Mettl27, Mettl28, Mettl3, Mettl4, Mettl5, Mettl6, Mettl8, Mettl9, Mex3a, Mex3b, Mex3c, Mex3d, Mfap1a, Mfap1b, Mfap3, Mff, Mfge8, Mfn1, Mfn2, Mfng, Mfsd1, Mfsd11, Mfsd12, Mfsd2a,
Mfsd8, Mga, Mgarp, Mgat1, Mgat2, Mgat4a, Mgat4b, Mgat5, Mgat5b, Mgme1, Mgrn1, Mgst1, Mgst2, Mgst3, Mia2, Mia3, Mib1, Mib2, Mical1, Micall2, Micos10, Micos13, Micu1, Micu2, Mid1,
Mid1ip1, Mideas, Midn, Mief1, Mief2, Mien1, Mier1, Mier2, Mier3, Mif, Miga1, Miga2, Miip, Milr1, Mims1, Mims2, Mindy1, Mindy2, Mindy3, Mink1, Mios, Mipep, Mipol1, Mis12, Mis18a,
Mis18bp1, Misp3, Mitd1, Mitf, Mix23, Mki67, Mkks, Mkln1, Mknk1, Mknk2, Mkrn1, Mkrn2, Mks1, Mlec, Mlf1, Mlf2, Mlh1, Mlh3, Mlkl, Mllt1, Mllt10, Mllt11, Mllt3, Mllt6, Mlst8,
Mlx, Mlxip, Mlycd, Mmaa, Mmab, Mmachc, Mmadhc, Mmd, Mmgt1, Mmgt2, Mmp11, Mmp14, Mmp17, Mmp9, Mms19, Mms22l, Mmut, Mnat1, Mnd1, Mnmip1, Mns1, Mnt, Moap1, Mob1a, Mob1b,
Mob2, Mob3a, Mob3c, Mob4, Mocs1, Mocs2, Mocs3, Mogat1, Mogs, Mok, Mon1a, Mon1b, Mon2, Morc2a, Morc3, Morf4l1, Morf4l2, Morn1, Morn2, Morn5, Mosmo, Mospd1, Mospd2, Mospd3, Mov10,
Mpc1, Mpc2, Mpdu1, Mpg, Mphosph10, Mphosph6, Mphosph8, Mphosph9, Mpi, Mplkip, Mpnd, Mpp1, Mpp2, Mpp7, Mprip, Mpst, Mpv17, Mpv17l, Mpv17l2, Mpz, Mpzl1, Mpzl2, Mre11a, Mreg, Mrfap1,
Mrgbp, Mrgpre, Mri1, Mrm1, Mrm2, Mrm3, Mrnip, Mro, Mroh1, Mroh8, Mrpl1, Mrpl10, Mrpl11, Mrpl12, Mrpl13, Mrpl14, Mrpl15, Mrpl16, Mrpl17, Mrpl18, Mrpl19, Mrpl2, Mrpl20, Mrpl21, Mrpl22,
Mrpl23, Mrpl27, Mrpl28, Mrpl3, Mrpl30, Mrpl32, Mrpl33, Mrpl34, Mrpl35, Mrpl36, Mrpl37, Mrpl38, Mrpl39, Mrpl4, Mrpl40, Mrpl41, Mrpl42, Mrpl43, Mrpl44, Mrpl45, Mrpl46, Mrpl47, Mrpl48, Mrpl49, Mrpl50,
Mrpl51, Mrpl52, Mrpl53, Mrpl55, Mrpl57, Mrpl58, Mrpl9, Mrps10, Mrps11, Mrps12, Mrps14, Mrps15, Mrps16, Mrps17, Mrps18a, Mrps18b, Mrps18c, Mrps2, Mrps21, Mrps22, Mrps23, Mrps24, Mrps25, Mrps26, Mrps27,
Mrps28, Mrps30, Mrps31, Mrps33, Mrps34, Mrps35, Mrps5, Mrps6, Mrps7, Mrps9, Mrrf, Mrs2, Mrtfa, Mrtfb, Mrto4, Msantd1, Msantd2, Msh2, Msh3, Msh5, Msh6, Msi2, Msl1, Msl2, Msl3,
Msl3l2, Msmo1, Msn, Msrb1, Msto1, Mt1, Mt2, Mta1, Mta2, Mtap, Mtarc2, Mtbp, Mtch1, Mtch2, Mtcl1, Mtcl2, Mtcp1, Mtdh, Mterf1a, Mterf1b, Mterf2, Mterf3, Mterf4, Mtf1, Mtf2,
Mtfmt, Mtfr1, Mtfr1l, Mtfr2, Mtg1, Mtg2, Mthfd1, Mthfd1l, Mthfd2l, Mthfr, Mthfsd, Mthfsl, Mtif2, Mtif3, Mtln, Mtm1, Mtmr1, Mtmr10, Mtmr12, Mtmr14, Mtmr2, Mtmr3, Mtmr4, Mtmr6, Mtmr9,
Mtnap1, Mto1, Mtor, Mtpap, Mtpn, Mtr, Mtres1, Mtrex, Mtrf1l, Mtrr, Mtss1, Mtss2, Mttp, Mturn, Mtx1, Mtx2, Mtx3, Muc1, Mul1, Mus81, Mutyh, Mvb12a, Mvb12b, Mvd, Mvk,
Mx2, Mxd1, Mxd3, Mxd4, Mxi1, Myadm, Myadml2, Myb, Mybbp1a, Mybl2, Mybpc2, Myc, Mycbp, Mycbp2, Mycl, Mycn, Myd88, Mydgf, Myef2, Myg1, Myh10, Myh13, Myh9, Myl10, Myl12a,
Myl12b, Myl4, Myl6, Myl6b, Myl9, Mylip, Mylpf, Mynn, Myo10, Myo18a, Myo19, Myo1c, Myo1d, Myo1f, Myo1g, Myo1h, Myo5a, Myo6, Myo7a, Myo9a, Myo9b, Myof, Myorg, Mypop, Mysm1,
Mzb1, Mzf1, Mzt1, Mzt2, N4bp1, N4bp2, N4bp2l1, N4bp2l2, N4bp3, Naa10, Naa12, Naa15, Naa16, Naa20, Naa25, Naa30, Naa35, Naa38, Naa40, Naa50, Naa60, Naaa, Nab1, Nabp1, Nabp2,
Naca, Nacc1, Nadk, Nadk2, Nadsyn1, Nae1, Naf1, Naga, Nagk, Naglu, Nagpa, Naip2, Naip5, Naip6, Nampt, Nanos1, Nanp, Nans, Nap1l1, Nap1l3, Nap1l4, Napa, Napepld, Napg, Naprt,
Napsa, Narf, Nars1, Nars2, Nasp, Nat10, Nat2, Nat8f1, Nat8f4, Nat9, Natd1, Naxd, Naxe, Nbas, Nbdy, Nbeal1, Nbeal2, Nbn, Nbr1, Ncam2, Ncapd2, Ncapg, Ncapg2, Ncaph, Ncaph2,
Ncbp1, Ncbp2, Ncbp2as2, Ncbp3, Ncdn, Nceh1, Ncf1, Ncf2, Ncf4, Nck1, Nckap1l, Nckap5l, Nckipsd, Ncln, Ncmap, Ncoa1, Ncoa2, Ncoa4, Ncoa5, Ncoa6, Ncoa7, Ncor2, Ncs1, Ncstn, Ndc1,
Ndc80, Nde1, Ndel1, Ndfip1, Ndfip2, Ndor1, Ndrg1, Ndrg3, Ndrg4, Ndst3, Ndufa1, Ndufa10, Ndufa11, Ndufa12, Ndufa13, Ndufa2, Ndufa3, Ndufa5, Ndufa6, Ndufa7, Ndufa8, Ndufa9, Ndufab1, Ndufaf1, Ndufaf2,
Ndufaf3, Ndufaf4, Ndufaf5, Ndufaf6, Ndufaf7, Ndufaf8, Ndufb10, Ndufb2, Ndufb3, Ndufb4, Ndufb5, Ndufb6, Ndufb7, Ndufb8, Ndufb9, Ndufc1, Ndufc2, Ndufs1, Ndufs2, Ndufs3, Ndufs4, Ndufs5, Ndufs6, Ndufs7, Ndufs8,
Ndufv1, Ndufv2, Ndufv3, Necab3, Necap1, Necap2, Nectin1, Nectin2, Nedd1, Nedd4, Nedd4l, Nedd8, Nedd9, Neil1, Neil3, Nek1, Nek11, Nek2, Nek3, Nek4, Nek6, Nek7, Nek8, Nek9, Nelfa,
Nelfb, Nelfcd, Nelfe, Nemf, Nemp1, Nemp2, Nes, Net1, Neu1, Neu3, Neurl2, Neurl4, Neurod4, Nf1, Nf2, Nfat5, Nfatc2ip, Nfatc3, Nfe2l1, Nfe2l2, Nfia, Nfic, Nfil3, Nfix, Nfkb1,
Nfkb2, Nfkbib, Nfkbid, Nfkbie, Nfkbil1, Nfkbiz, Nfrkb, Nfs1, Nfu1, Nfx1, Nfxl1, Nfya, Nfyb, Nfyc, Ngdn, Ngly1, Ngrn, Nherf1, Nhlrc2, Nhlrc3, Nhp2, Niban2, Niban3, Nicn1, Nid2,
Nif3l1, Nifk, Ninj1, Ninj2, Ninl, Nip7, Nipa2, Nipal1, Nipal3, Nipbl, Nipsnap1, Nipsnap2, Nipsnap3b, Nisch, Nit1, Nit2, Nkap, Nkapd1, Nkapl, Nkd1, Nkd2, Nkiras1, Nkiras2, Nkrf, Nktr,
Nle1, Nlgn2, Nlk, Nln, Nlrc3, Nlrc4, Nlrp10, Nlrp1a, Nlrp1b, Nlrp3, Nmbr, Nmd3, Nme1, Nme2, Nme3, Nme5, Nme6, Nme7, Nmi, Nmnat1, Nmnat3, Nmral1, Nmrk1, Nmt2, Nnt,
Noa1, Noazfp, Nob1, Noc2l, Noc3l, Noc4l, Noct, Nod2, Nol10, Nol11, Nol12, Nol4l, Nol6, Nol7, Nol8, Nol9, Nolc1, Nom1, Nomo1, Nono, Nop10, Nop14, Nop16, Nop2, Nop53,
Nop56, Nop58, Nop9, Nopchap1, Nos2, Nosip, Notch1, Notum, Noxo1, Npat, Npc1, Npc2, Npcd, Npdc1, Npepl1, Npepps, Npff, Nphp1, Nphp3, Nphp4, Nphs1, Npl, Nploc4, Npm1, Npm3,
Npr1, Nprl2, Nprl3, Nptn, Nptxr, Npy4r, Nr1d1, Nr1d2, Nr1h2, Nr1h3, Nr2c1, Nr2c2, Nr2c2ap, Nr2f6, Nr3c2, Nr4a1, Nr4a2, Nr6a1, Nradd, Nrarp, Nras, Nrbf2, Nrbp1, Nrdc, Nrde2,
Nrep, Nrf1, Nrg4, Nrip1, Nrm, Nrros, Nrtn, Nrxn1, Nrxn2, Nsa2, Nsd2, Nsd3, Nsdhl, Nsf, Nsfl1c, Nsg2, Nsl1, Nsmaf, Nsmce1, Nsmce2, Nsmce3, Nsmce4a, Nsmf, Nsrp1, Nsun2,
Nsun3, Nsun4, Nsun5, Nsun6, Nsun7, Nt5c, Nt5c1a, Nt5c2, Nt5c3, Nt5c3b, Nt5dc1, Nt5dc3, Nt5m, Ntan1, Ntaq1, Nthl1, Ntmt1, Ntn1, Ntn3, Ntng2, Ntpcr, Ntrk1, Nuak1, Nuak2, Nub1,
Nubp1, Nubp2, Nubpl, Nucb1, Nucb2, Nucks1, Nucleolin, Nudc, Nudcd1, Nudcd2, Nudcd3, Nudt1, Nudt13, Nudt14, Nudt16, Nudt16l1, Nudt17, Nudt18, Nudt19, Nudt2, Nudt21, Nudt22, Nudt3, Nudt4, Nudt5,
Nudt6, Nudt7, Nudt8, Nudt9, Nuf2, Nufip1, Nufip2, Nuggc, Numb, Numbl, Nup107, Nup133, Nup153, Nup155, Nup160, Nup188, Nup205, Nup210, Nup214, Nup35, Nup37, Nup42, Nup43, Nup50, Nup54,
Nup58, Nup85, Nup88, Nup93, Nupr2, Nus1, Nusap1, Nutf2, Nutm1, Nvl, Nwd1, Nxf1, Nxn, Nxpe3, Nxt1, Nxt2, Nyap1, Oacyl, Oard1, Oas1e, Oas2, Oasl1, Oasl2, Oat, Oaz1,
Oaz2, Obi1, Ocel1, Ociad1, Ocrl, Odad1, Odad3, Odad4, Odc1, Odf2, Odf2l, Odr4, Ofd1, Oga, Ogdh, Ogdhl, Ogfod1, Ogfod2, Ogfod3, Ogfr, Ogfrl1, Ogg1, Ogt, Oip5, Ola1,
Olfml2b, Olfml3, Oma1, Opa1, Opa3, Opn3, Optn, Or10aa1, Or2w3b, Or8d6, Orai1, Orai2, Orai3, Orc1, Orc2, Orc3, Orc4, Orc5, Orc6, Ormdl1, Ormdl2, Ormdl3, Os9, Osbp, Osbpl11,
Osbpl1a, Osbpl2, Osbpl5, Osbpl7, Osbpl8, Osbpl9, Oscar, Oscp1, Oser1, Osgep, Osgepl1, Osgin2, Osm, Osr2, Ost4, Ostc, Ostf1, Ostm1, Otop2, Otos, Otub1, Otub2, Otud1, Otud3, Otud4,
Otud5, Otud6b, Otud7b, Otulin, Otulinl, Ovca2, Oxa1l, Oxct1, Oxld1, Oxnad1, Oxr1, Oxsm, Oxsr1, P2rx3, P2rx4, P2ry12, P2ry13, P2ry14, P2ry6, P3h1, P4ha1, P4ha2, P4hb, Pa2g4, Pabir1,
Pabir2, Pabpc1, Pabpc4, Pabpc5, Pabpn1, Pacc1, Pacrg, Pacrgl, Pacs1, Pacs2, Pacsin1, Pacsin2, Pacsin3, Padi2, Paf1, Pafah1b1, Pafah1b2, Pafah1b3, Pafah2, Pag1, Pagr1a, Pagr1b, Paics, Paip1, Paip2,
Paip2b, Pak1ip1, Pak2, Pak4, Pakap, Palb2, Palld, Palm, Pals1, Pals2, Pam, Pam16, Pan2, Pan3, Pank1, Pank2, Pank3, Pank4, Panx1, Paox, Papln, Papola, Papolg, Papss1, Paqr3,
Paqr4, Paqr7, Paqr8, Pard3, Pard6a, Pard6b, Pard6g, Parg, Park7, Parl, Parn, Parp10, Parp11, Parp14, Parp2, Parp3, Parp4, Parp6, Parp9, Parpbp, Pars2, Parvg, Pask, Pate2, Patj,
Patl1, Patz1, Pax5, Pax6, Paxbp1, Paxip1, Paxx, Pbdc1, Pbk, Pbld1, Pbld2, Pbrm1, Pbx1, Pbx2, Pbx3, Pbx4, Pcbd1, Pcbd2, Pcbp1, Pcbp2, Pcca, Pcdh1, Pcdh11x, Pcdh17, Pcdh7,
Pcdh9, Pcdha12, Pcdhac1, Pcdhb12, Pcdhb14, Pcdhb16, Pcdhb17, Pcdhb21, Pcdhb22, Pcdhb3, Pcdhb4, Pcdhga1, Pcdhga3, Pcdhgb1, Pcdhgb5, Pcdhgb7, Pcdhgc3, Pced1a, Pcf11, Pcgf1, Pcgf2, Pcgf3, Pcgf5, Pcgf6, Pcid2,
Pcif1, Pck2, Pclaf, Pcm1, Pcmt1, Pcmtd1, Pcmtd2, Pcna, Pcnp, Pcnt, Pcnx1, Pcnx3, Pcnx4, Pcp4, Pcsk1, Pcsk4, Pcsk7, Pctp, Pcx, Pcyox1, Pcyox1l, Pcyt1a, Pcyt2, Pdap1, Pdcd10,
Pdcd11, Pdcd2, Pdcd2l, Pdcd4, Pdcd5, Pdcd6, Pdcd6ip, Pdcd7, Pdcl, Pdcl3, Pde11a, Pde12, Pde3b, Pde4a, Pde4b, Pde4c, Pde4d, Pde4dip, Pde6d, Pde7a, Pde7b, Pde8a, Pdf, Pdgfa, Pdgfra,
Pdha1, Pdhb, Pdhx, Pdia3, Pdia4, Pdia6, Pdik1l, Pdk1, Pdk3, Pdlim1, Pdlim2, Pdlim5, Pdlim7, Pdp1, Pdp2, Pdpk1, Pdpr, Pdrg1, Pds5a, Pds5b, Pdss1, Pdss2, Pdxdc1, Pdxk, Pdxp,
Pdzd11, Pdzd2, Pdzd7, Pdzd8, Pdzd9, Peak1, Pear1, Pebp1, Pecam1, Pecr, Peds1, Pef1, Peli1, Pelo, Pelp1, Pemt, Pepf, Per1, Per2, Per3, Perm1, Pes1, Pet100, Pet117, Pex1,
Pex10, Pex11a, Pex11b, Pex11g, Pex12, Pex13, Pex14, Pex16, Pex19, Pex26, Pex3, Pex5, Pex6, Pex7, Pf4, Pfas, Pfdn1, Pfdn2, Pfdn4, Pfdn5, Pfdn6, Pfkfb1, Pfkfb2, Pfkfb3, Pfkfb4,
Pfkl, Pfkm, Pfkp, Pfn1, Pfn2, Pfn4, Pfpl, Pgam1, Pgam5, Pgap1, Pgap2, Pgap3, Pgap6, Pgbd5, Pgd, Pgf, Pgghg, Pggt1b, Pgk1, Pgls, Pgm1, Pgm2, Pgm2l1, Pgm3, Pgp,
Pgpep1, Pgrmc1, Pgrmc2, Pgs1, Phactr1, Phactr4, Phax, Phb1, Phb2, Phc2, Pheta1, Pheta2, Phf1, Phf11, Phf11b, Phf12, Phf13, Phf14, Phf19, Phf20, Phf20l1, Phf21a, Phf21b, Phf23, Phf3,
Phf5a, Phf6, Phf7, Phf8, Phgdh, Phip, Phka2, Phkb, Phkg2, Phlda1, Phlda3, Phldb1, Phldb3, Phlpp1, Phlpp2, Phospho1, Phospho2, Phpt1, Phrf1, Phtf1, Phtf2, Phxr2, Phyh, Phykpl, Pi4k2a,
Pi4k2b, Pi4ka, Pi4kb, Pias1, Pias2, Pias3, Pias4, Picalm, Pick1, Pidd1, Pierce2, Piezo1, Pif1, Piga, Pigb, Pigc, Pigf, Pigg, Pigh, Pigk, Pigl, Pigm, Pign, Pigo, Pigp,
Pigq, Pigs, Pigt, Pigu, Pigv, Pigw, Pigx, Pigyl, Pigz, Pih1d1, Pih1d2, Pik3ap1, Pik3c2a, Pik3c2b, Pik3c3, Pik3ca, Pik3cd, Pik3cg, Pik3ip1, Pik3r1, Pik3r2, Pik3r3, Pik3r5, Pik3r6, Pikfyve,
Pim2, Pim3, Pimreg, Pin1, Pin4, Pink1, Pinlyp, Pinx1, Pip4k2a, Pip4k2b, Pip4k2c, Pip4p1, Pip4p2, Pip5k1a, Pip5k1c, Pip5kl1, Pipox, Pisd, Pithd1, Pitpna, Pitpnb, Pitpnc1, Pitpnm1, Pitpnm2, Pitpnm3,
Pitrm1, Pitx2, Pitx3, Pja1, Pja2, Pjvk, Pkd1, Pkd2l2, Pkib, Pkig, Pkm, Pkmyt1, Pkn1, Pkn2, Pkn3, Pknox1, Pkp2, Pkp4, Pla2g12a, Pla2g15, Pla2g2c, Pla2g4a, Pla2g6, Plaa, Plac8,
Plag1, Plagl2, Plau, Plbd2, Plcb2, Plcb3, Plcg1, Plcg2, Plch1, Plch2, Plcl1, Plcl2, Plcxd2, Pld2, Pld3, Pld4, Plec, Plek, Plekha1, Plekha2, Plekha3, Plekha4, Plekhb1, Plekhb2, Plekhf1,
Plekhf2, Plekhg1, Plekhg2, Plekhg3, Plekhg5, Plekhh3, Plekhj1, Plekhm1, Plekhm2, Plekhm3, Plekho1, Plekho2, Plgrkt, Plin2, Plin3, Plk1, Plk3, Plod1, Plod3, Plp2, Plpbp, Plpp2, Plpp3, Plpp5, Plpp6,
Plpp7, Plrg1, Plscr1, Plscr3, Pltp, Plxna1, Plxna2, Plxna3, Plxnb1, Plxnb2, Plxnd1, Pmaip1, Pmf1, Pml, Pmm1, Pmm2, Pmpca, Pmpcb, Pms1, Pms2, Pmvk, Pnisr, Pnkd, Pnkp, Pnn,
Pno1, Pnp, Pnpla2, Pnpla6, Pnpla7, Pnpla8, Pnpo, Pnpt1, Pnrc1, Pnrc2, Poc1a, Poc1b, Poc5, Pofut1, Pofut2, Poglut1, Poglut2, Pogz, Pola1, Pola2, Polb, Pold1, Pold2, Pold3, Pold4,
Poldip2, Poldip3, Pole, Pole2, Pole3, Pole4, Polg, Polg2, Polh, Poli, Polk, Poll, Polm, Poln, Polq, Polr1a, Polr1b, Polr1c, Polr1d, Polr1e, Polr1f, Polr1g, Polr1h, Polr1has, Polr2a,
Polr2b, Polr2c, Polr2d, Polr2e, Polr2f, Polr2g, Polr2h, Polr2i, Polr2j, Polr2k, Polr2l, Polr2m, Polr3a, Polr3b, Polr3c, Polr3d, Polr3e, Polr3f, Polr3g, Polr3gl, Polr3h, Polr3k, Polrmt, Pom121, Pomgnt1,
Pomk, Pomp, Pomt1, Pon2, Pon3, Pop1, Pop4, Pop5, Pop7, Por, Pot1a, Pot1b, Pou2af1, Pou2f1, Pou2f2, Pou4f1, Ppa1, Ppa2, Ppan, Ppara, Ppard, Ppargc1b, Ppat, Ppcdc, Ppcs,
Ppdpf, Ppfia1, Ppfia3, Ppfibp1, Ppfibp2, Pphln1, Ppia, Ppib, Ppid, Ppie, Ppif, Ppig, Ppih, Ppil1, Ppil2, Ppil3, Ppil4, Ppil6, Ppip5k1, Ppip5k2, Ppm1a, Ppm1b, Ppm1d, Ppm1f, Ppm1g,
Ppm1j, Ppm1k, Ppm1l, Ppm1m, Ppme1, Ppox, Ppp1ca, Ppp1cb, Ppp1cc, Ppp1r10, Ppp1r11, Ppp1r12a, Ppp1r12b, Ppp1r12c, Ppp1r13b, Ppp1r13l, Ppp1r14b, Ppp1r15a, Ppp1r15b, Ppp1r16a, Ppp1r16b, Ppp1r18, Ppp1r2, Ppp1r21, Ppp1r35,
Ppp1r37, Ppp1r3d, Ppp1r3e, Ppp1r3f, Ppp1r7, Ppp1r8, Ppp1r9a, Ppp1r9b, Ppp2ca, Ppp2cb, Ppp2r1a, Ppp2r1b, Ppp2r2a, Ppp2r2d, Ppp2r3a, Ppp2r3c, Ppp2r3d, Ppp2r5a, Ppp2r5b, Ppp2r5d, Ppp2r5e, Ppp3ca, Ppp3cb, Ppp3r1, Ppp4c,
Ppp4r2, Ppp4r3a, Ppp4r3b, Ppp5c, Ppp6c, Ppp6r1, Ppp6r3, Pprc1, Ppt1, Pptc7, Ppwd1, Pqbp1, Pradc1, Praf2, Pramel12, Prc1, Prcc, Prcp, Prdm1, Prdm10, Prdm15, Prdm4, Prdm8, Prdm9, Prdx1,
Prdx2, Prdx3, Prdx4, Prdx5, Prdx6, Preb, Prelid1, Prelid2, Prelid3a, Prelid3b, Prep, Prepl, Prex1, Prg3, Prickle3, Prickle4, Prim1, Prim2, Primpol, Prkaa1, Prkaa2, Prkab1, Prkab2, Prkaca, Prkacb,
Prkag1, Prkag2, Prkag3, Prkar1a, Prkar1b, Prkar2a, Prkar2b, Prkca, Prkcb, Prkcd, Prkce, Prkcg, Prkch, Prkci, Prkcsh, Prkd2, Prkd3, Prkdc, Prkn, Prkra, Prkrip1, Prlr, Prmt2, Prmt3, Prmt5,
Prmt6, Prmt7, Prmt9, Prn, Prnp, Prodh, Prodh2, Prok1, Prokr1, Prorp, Prorsd1, Proser1, Proser3, Prpf18, Prpf19, Prpf3, Prpf31, Prpf38a, Prpf38b, Prpf39, Prpf4, Prpf40a, Prpf40b, Prpf4b, Prpf6,
Prpf8, Prps1, Prps1l3, Prps2, Prpsap1, Prpsap2, Prr11, Prr12, Prr13, Prr14, Prr14l, Prr3, Prr5, Prr7, Prrc1, Prrc2a, Prrc2c, Prrg1, Prrg2, Prrg4, Prss16, Prss36, Prtn3, Prune2, Prx,
Prxl2a, Prxl2c, Psap, Psat1, Psd4, Psen1, Psen2, Psenen, Psip1, Pskh1, Psma1, Psma2, Psma3, Psma4, Psma5, Psma6, Psma7, Psmb1, Psmb2, Psmb3, Psmb4, Psmb5, Psmb6, Psmb7, Psmb8,
Psmb9, Psmc1, Psmc2, Psmc3, Psmc3ip, Psmc4, Psmc5, Psmc6, Psmd1, Psmd10, Psmd11, Psmd12, Psmd13, Psmd14, Psmd2, Psmd3, Psmd4, Psmd5, Psmd6, Psmd7, Psmd8, Psmd9, Psme1, Psme2, Psme3,
Psme3ip1, Psme4, Psmf1, Psmg1, Psmg2, Psmg3, Pspc1, Psph, Psrc1, Pstk, Pstpip1, Ptafr, Ptbp1, Ptbp3, Ptcd1, Ptcd2, Ptcd3, Ptch1, Ptdss2, Pten, Pter, Ptger2, Ptger4, Ptges2, Ptges3,
Ptges3l, Ptgir, Ptgr1, Ptgr2, Ptgr3, Ptgs1, Ptgs2, Ptk2, Ptk2b, Ptma, Ptov1, Ptp4a1, Ptp4a2, Ptp4a3, Ptpa, Ptpn1, Ptpn11, Ptpn12, Ptpn14, Ptpn18, Ptpn2, Ptpn21, Ptpn22, Ptpn23, Ptpn4,
Ptpn6, Ptpn7, Ptpn9, Ptpra, Ptprc, Ptprcap, Ptpre, Ptprj, Ptprs, Ptpru, Ptrh1, Ptrh2, Ptrhd1, Pts, Pttg1, Pttg1ip, Puf60, Pum1, Pum2, Pum3, Pura, Purb, Purg, Pus1, Pus10,
Pus3, Pus7, Pus7l, Pusl1, Pvr, Pwp1, Pwp2, Pwwp2a, Pwwp3a, Pxk, Pxmp2, Pxmp4, Pxn, Pxylp1, Pycr1, Pycr2, Pygb, Pygo2, Pym1, Pyroxd1, Qars1, Qdpr, Qki, Qpctl, Qrfp,
Qrich1, Qser1, Qsox1, Qsox2, Qtgal, Qtman, Qtrt1, Qtrt2, R3hcc1, R3hcc1l, R3hdm1, R3hdm2, R3hdm4, Rab10, Rab11a, Rab11b, Rab11fip1, Rab11fip2, Rab11fip3, Rab11fip5, Rab12, Rab13, Rab14, Rab18, Rab1a,
Rab1b, Rab21, Rab22a, Rab23, Rab24, Rab27a, Rab28, Rab2a, Rab2b, Rab30, Rab33b, Rab35, Rab36, Rab37, Rab39a, Rab39b, Rab3a, Rab3d, Rab3gap1, Rab3gap2, Rab3il1, Rab3ip, Rab40c, Rab42, Rab43,
Rab4a, Rab4b, Rab5a, Rab5b, Rab5c, Rab5if, Rab6a, Rab7, Rab8a, Rab8b, Rab9, Rabac1, Rabep1, Rabep2, Rabepk, Rabgap1, Rabgef1, Rabggta, Rabggtb, Rabif, Rabl2, Rabl3, Rabl6, Rac1, Rac2
